Organism: Homo sapiens
Source: miEAA, NPInter mature

microRNAs (34):
- hsa-miR-15a-3p
- hsa-miR-3180-3p
- hsa-miR-6838-5p
- hsa-miR-4319
- hsa-miR-125b-1-3p
- hsa-miR-30c-1-3p
- hsa-miR-4324
- hsa-miR-3150a-3p
- hsa-miR-589-3p
- hsa-miR-193b-3p
- hsa-miR-424-3p
- hsa-miR-675-3p
- hsa-miR-497-3p
- hsa-miR-1266-5p
- hsa-miR-4318
- hsa-miR-16-1-3p
- hsa-miR-143-3p
- hsa-miR-939-5p
- hsa-miR-548m
- hsa-miR-1207-3p
- hsa-miR-195-3p
- hsa-miR-3170
- hsa-miR-491-3p
- hsa-miR-4770
- hsa-miR-122-3p
- hsa-miR-423-3p
- hsa-miR-125a-3p
- hsa-miR-326
- hsa-miR-93-3p
- hsa-miR-15b-3p
- hsa-miR-138-2-3p
- hsa-miR-330-3p
- hsa-miR-670-3p
- hsa-miR-6088

microRNA set: SLC35A4
